Organism: Mus musculus
Source: MSigDB 2026.2.Mm, GO molecular function

Members (1064):
A1cf, Aaas, Abi1, Abi2, Abi3, Acad9, Acbd3, Actn2, Actn3, Actr1a, Actr1b, Add1, Add2, Adgrl3, Adrm1, Adrm1b, Afdn, Aifm1, Aim2, Aimp2, Akap10, Akap12, Akap13, Akap6, Akirin2,
Alg14, Alkbh5, Alyref, Alyref2, Alyreffm1, Alyreffm3, Ambra1, Amer1, Amer2, Amer3, Amfr, Anapc7, Ank1, Ank2, Ank3, Ankrd13a, Ankrd13b, Ankrd13d, Ankrd9, Ap1g1, Ap1g2, Ap1m1, Ap1m2, Ap1s1, Ap1s2,
Ap1s3, Ap2a1, Ap2a2, Ap2b1, Ap2m1, Ap2s1, Ap3m1, Ap3m2, Ap4e1, Ap4m1, Apbb1ip, Aph1a, Aph1b, Aph1c, Appbp2, Ar, Arf6, Arhgap26, Armc5, Arpc4, Arpc5, Arpc5l, Arrb1, Arrb2, Arrdc1,
Arrdc4, Asb1, Asb11, Asb14, Asb16, Asb18, Asb7, Asb9, Atad2b, Atg14, Atg16l1, Atg2a, Atg2b, Atp1b1, Atp1b2, Atp1b3, Atrx, Axin1, Bag3, Baiap2, Baiap2l1, Baiap2l2, Bank1, Baz2a, Bbs4,
BC024139, Bcl10, Bcl3, Becn1, Becn2, Bet1, Bet1l, Bex1, Bex2, Bfar, Bicd1, Bicd2, Bin1, Blnk, Bnip1, Bnip3, Brca2, Brd1, Brd2, Brd3, Brd4, Brd7, Brd9, Brdt, Brpf1,
Brpf3, Btrc, C1qbp, Cab39, Cachd1, Calr, Caprin1, Card10, Card11, Card14, Card9, Cav1, Cav2, Cbx1, Cbx2, Cbx3, Cbx4, Cbx5, Cbx7, Cbx8, Ccdc134, Ccdc38, Ccin, Ccnf, Ccnt1,
Cd19, Cd247, Cd2ap, Cd3e, Cd53, Cdc16, Cdc20, Cdc23, Cdc27, Cdc42se2, Cdca2, Cdh5, Cdk5rap3, Cdyl, Cdyl2, Cep112, Cep152, Cep55, Cep57, Cep57l1, Cep97, Cgas, Chd1, Chd1l, Chd5,
Chd8, Chic2, Chm, Chpf, Chpf2, Cib1, Cidec, Clnk, Cnksr1, Cnksr2, Cnksr3, Cnp, Cntln, Cog3, Col1a2, Commd1, Cox7a1, Cox7a2, Cox7a2l, Cpt1a, Cradd, Crbn, Crk, Crkl, Csde1,
Csnk2b, Cstpp1, Cux1, Cxxc1, Dab1, Dab2, Dab2ip, Daxx, Dcaf1, Dcaf12, Dcaf13, Dctn2, Ddb1, Ddrgk1, Ddx20, Ddx3x, Ddx4, Ddx6, Det1, Dgcr8, Dnajb2, Dnajc2, Dnmt1, Dnttip1, Dok1,
Dok2, Dok3, Dok4, Dok5, Dok6, Dok7, Dpf2, Dppa3, Dtl, Dtx3l, Dusp19, Dvl2, Dvl3, Dync1li1, Ecsit, Edc3, Edc4, Ehd1, Ehd2, Ehd3, Ehd4, Elavl1, Elavl2, Elavl3, Elavl4,
Eloc, Elof1, Eme2, Emp2, Enc1, Ep300, Epb41l3, Epc1, Epc2, Epn1, Eps15, Eps15l1, Ercc2, Ercc4, Ercc6, Ercc8, Erg28, Erlec1, Exoc7, Ezh1, Faap20, Fadd, Faf2, Fam120a, Fam210b,
Fam81a, Fan1, Fbxl12, Fbxl17, Fbxl19, Fbxl2, Fbxl21, Fbxl22, Fbxl3, Fbxl4, Fbxl6, Fbxl8, Fbxo10, Fbxo11, Fbxo22, Fbxo24, Fbxo28, Fbxo3, Fbxo31, Fbxo32, Fbxo38, Fbxo4, Fbxo42, Fbxo44, Fbxo45,
Fbxo46, Fbxo48, Fbxo7, Fbxo9, Fbxw11, Fbxw4, Fbxw7, Fbxw8, Fcrl1, Fem1a, Fem1al, Fem1b, Fem1c, Fga, Fgf2, Firre, Fkbp5, Fmr1, Frey1, Frmd4a, Frs2, Frs3, Fscn1, Fscn2, Fscn3,
Fus, Fxr1, Fyttd1, Fzr1, G3bp1, G3bp2, Gab1, Gab2, Gab3, Gabarapl1, Gan, Gas2l1, Gas2l2, Gas6, Gatad2a, Get1, Gfi1, Gga3, Gid8, Git1, Glyr1, Gm20815, Gm20821, Gm20825, Gm20830,
Gm20834, Gm20873, Gm20914, Gm20918, Gm21118, Gm21310, Gm21719, Gm21812, Gm21854, Gm28171, Gmeb1, Gnb1, Gnb2, Gnb3, Gnb4, Gnb5, Gngt1, Golga5, Golph3, Golph3l, Gorab, Gosr1, Gosr2, Gphn, Gpr161,
Gpr179, Grb10, Grb14, Grb2, Grb7, Grip1, H1f2, H2ax, Hax1, Hcfc1, Hcls1, Hcst, Hdgfl2, Hells, Herpud1, Hgs, Hip1, Hip1r, Hltf, Hm629797, Hnrnpa2b1, Hnrnpc, Homer2, Hpf1, Hras,
Hsh2d, Hsp90aa1, Hspa8, Htatsf1, Ice1, Idh3b, Iffo1, Ifnar1, Igf2bp1, Igf2bp2, Igf2bp3, Igtp, Ikbkg, Il6, Ilk, Ing1, Ing2, Ing3, Ing4, Ing5, Insc, Ints4, Ints6, Ints6l, Ipcef1,
Ipp, Iqcb1, Iqgap1, Iqsec2, Irak1, Irak1bp1, Irak2, Irgm1, Irgm2, Irgq, Irs1, Irs2, Irs4, Itsn1, Itsn2, Ivns1abp, Jade1, Jade2, Jade3, Jarid2, Jchain, Jup, Kank1, Kbtbd12, Kbtbd2,
Kbtbd3, Kbtbd6, Kbtbd7, Kbtbd8, Kctd10, Kctd12, Kctd13, Kctd17, Kdm4a, Keap1, Khdrbs1, Kif12, Klf12, Klhdc1, Klhdc10, Klhdc2, Klhdc3, Klhl1, Klhl10, Klhl11, Klhl12, Klhl13, Klhl15, Klhl17, Klhl18,
Klhl2, Klhl20, Klhl21, Klhl22, Klhl23, Klhl24, Klhl25, Klhl26, Klhl28, Klhl29, Klhl3, Klhl30, Klhl32, Klhl35, Klhl36, Klhl38, Klhl4, Klhl40, Klhl41, Klhl6, Klhl7, Klhl8, Klhl9, Kmt2e, Kras,
Krtcap2, Ksr1, Ksr2, L3mbtl1, L3mbtl2, Lalba, Lamp2, Lamtor1, Lamtor2, Lat, Lbr, Lcp1, Lcp2, Ldlrap1, Lgals3, Liat1, Lin28a, Lin7a, Lin7b, Lin7c, Lrrc49, Lrrc4c, Lrrc58, Lrrc7, Lrrc75a,
Lrrk2, Lrwd1, Lztr1, Mad1l1, Mad2l2, Magi1, Magi2, Magi3, Map1a, Map2k1, Map2k2, Mapk8ip1, Mapk8ip2, Mapk8ip3, Mapkap1, Mapre2, Mark4, Mavs, Mbd1, Mbd2, Mbd3, Mbd3l1, Mbtd1, Mcur1, Mdc1,
Mecp2, Men1, Micall1, Mis18a, Mki67, Mllt10, Mllt3, Mlph, Mlst8, Mnat1, Mob4, Morc3, Morc4, Morn3, Mphosph8, Mroh2b, Mrps36, Msh6, Msi1, Msl1, Msl3, Msl3l2, Mterf4, Mtf2, Myd88,
Myh9, Myo1f, Myoz1, Myoz2, Myoz3, Napa, Napb, Napg, Nbn, Ncapg2, Nck1, Nck2, Ncoa6, Ncstn, Ndc1, Ndc80, Nefh, Nefl, Nf2, Nfe2l2, Nherf1, Nherf2, Nherf4, Nipsnap1, Nipsnap2,
Nipsnap3a, Nipsnap3b, Nlrp12, Nlrp1a, Nlrp1b, Nlrp3, Nlrp6, Nmd3, Nmnat1, Nmnat2, Nos1ap, Nostrin, Nsmaf, Nufip1, Nup153, Nup62, Nup98, Oog1, Oog2, Oog3, Optn, Orc4, Ostc, Pabpn1, Pacsin2,
Pak4, Palm, Pan3, Paqr3, Pard6a, Patl1, Patl2, Pcm1, Pcmtd1, Pdcd6, Pdzd11, Pdzd8, Pdzk1, Pef1, Peli2, Pex1, Pex14, Pex26, Pex3, Pex5, Pex5l, Pex6, Pfdn2, Pglyrp2, Phax,
Phf1, Phf13, Phf14, Phf19, Phf2, Phf8, Phip, Pick1, Pih1d1, Plaa, Plin1, Pls1, Pls3, Pmp22, Pnkp, Pold3, Poldip2, Pou5f1, Ppp1r10, Ppp1r21, Ppp1r3c, Ppp1r9b, Ppp2r2a, Ppp2r2b, Ppp2r2c,
Ppp2r2d, Ppp2r3a, Ppp4r2, Pptc7, Pramel1, Pramel11, Pramel12, Pramel13, Pramel14, Pramel15, Pramel16, Pramel18, Pramel19, Pramel20, Pramel21, Pramel22, Pramel23, Pramel24, Pramel25, Pramel26, Pramel28, Pramel29, Pramel30, Pramel31, Pramel32,
Pramel33, Pramel35, Pramel38, Pramel40, Pramel41, Pramel42, Pramel43, Pramel44, Pramel45, Pramel46, Pramel47, Pramel5, Pramel51, Pramel53, Pramel7, Prdm16, Prima1, Prkaa2, Prnp, Prpf31, Prpf6, Prr3, Prrc2a, Prrc2b, Ptpn11,
Pwp1, Pwwp2a, Pxn, Pycard, Pygo1, Qki, Qtrt2, Rab11fip3, Rab3a, Rab40b, Rab40c, Racgap1, Rack1, Rad17, Rad50, Rad52, Rad54b, Rag2, Ranbp10, Ranbp2, Ranbp9, Rapgef4, Raph1, Rapsn, Rb1cc1,
Rbm33, Rbm47, Rbp2, Rc3h1, Rc3h2, Reps1, Reps2, Retreg1, Retreg2, Retreg3, Rev1, Rgs14, Rhno1, Rhobtb2, Rhou, Rictor, Rimbp2, Rims2, Riok3, Ripk1, Ripk2, Rnf169, Rpa1, Rptor, Rraga,
Rragc, Rufy1, Rxrg, Samd14, Sarm1, Sart3, Saysd1, Sbf1, Scrib, Sec16a, Sec16b, Sec22b, Sec24c, Sel1l, Serinc1, Setdb1, Sgf29, Sh2b1, Sh2b2, Sh2b3, Sh2d1a, Sh2d1b1, Sh2d2a, Sh2d3c, Sh2d4a,
Sh2d4b, Sh2d6, Sh2d7, Sh3bgr, Sh3bgrl, Sh3bgrl2, Sh3d19, Sh3d21, Sh3gl1, Sh3gl2, Sh3gl3, Sh3glb1, Sh3glb2, Sh3kbp1, Sh3rf1, Shank1, Shank3, Sharpin, Shb, Shc1, Shisa5, Sike1, Sit1, Skp1, Skp2,
Sla2, Slc35d3, Slmap, Smad6, Smad7, Smarca5, Smdt1, Smim26, Snap23, Snap25, Snap29, Snap47, Snap91, Snapin, Snx17, Snx27, Snx31, Socs2, Socs6, Socs7, Sorbs1, Sorbs2, Sorbs3, Sos1, Spaca6,
Spag4, Spag9, Spata18, Spata2, Spin1, Spin2c, Spin2d, Spin2e, Spin2f, Spin2g, Spin4, Spocd1, Spryd3, Spsb1, Spsb2, Spsb3, Spsb4, Sptbn4, Sqstm1, Srrt, Srsf3, Ssty1, Stap1, Stap2, Stat3,
Steep1, Sting1, Stk38, Ston1, Ston2, Strip1, Strip2, Strn, Strn3, Strn4, Stub1, Stx11, Stx12, Stx16, Stx17, Stx18, Stx19, Stx1a, Stx1b, Stx2, Stx3, Stx4a, Stx5a, Stx6, Stx7,
Stx8, Stxbp2, Sufu, Sun1, Sun2, Sun3, Sun5, Surf6, Suv39h1, Suv39h2, Suz12, Syne1, Syne2, Synm, Synpo2, Syt1, Taf1, Taf3, Taf7, Tardbp, Tasor, Tasor2, Tax1bp1, Tcap, Tchh,
Tdrd3, Tex16, Thap7, Thoc5, Thumpd1, Tia1, Tial1, Ticam1, Ticam2, Timm29, Tirap, Tjp2, Tma16, Tmco3, Tmed8, Tmem30a, Tmem30b, Tmem30c, Tmem70, Tmem81, Tnf, Tnfaip1, Tnnt2, Tnrc18, Tns3,
Tomm70a, Tonsl, Top1, Topbp1, Tpgs1, Tpgs2, Tradd, Traf1, Traf2, Traf3, Traf3ip3, Traf4, Traf5, Traf6, Trdn, Trim11, Trim12c, Trim17, Trim24, Trim28, Trim30a, Trim30c, Trim30d, Trim32, Trim5,
Trim55, Trim6, Trp53, Trp53bp1, Trp53inp1, Trp53inp2, Trpc4ap, Ttc1, Ttll12, Tulp3, Tut1, Tyrobp, Uaca, Ubl7, Ubqln2, Ubr4, Uhrf1, Uimc1, Ulk4, Uqcc4, Use1, Usp15, Uvssa, Vamp1, Vamp2,
Vamp3, Vamp4, Vamp8, Vamp9, Vapa, Vapb, Vbp1, Vcp, Vhl, Vps11, Vps18, Vps29, Vps35, Vps41, Vps8, Vti1a, Vti1b, Wars1, Wdr45, Wdr45b, Wdr5, Wdr59, Wdr6, Wdr73, Wdr77,
Wipf1, Wipi1, Wipi2, Wnk1, Wnk3, Wwc1, Wwc2, Xk, Xrcc4, Ybx1, Yeats2, Yeats4, Ykt6, Ythdc1, Ythdc2, Ythdf1, Ythdf2, Ythdf3, Ywhae, Zar1, Zc3h18, Zc3hav1, Zcwpw1, Zcwpw2, Zdhhc11,
Zfp1005, Zfp36, Zfp36l1, Zfp36l2, Zfp36l3, Zfp598, Zfp600, Zfp618, Zfp748, Zmynd11, Zmynd8, Znrd2, Zswim8, Zw10

Set: GOMF_PROTEIN_MACROMOLECULE_ADAPTOR_ACTIVITY
protein-macromolecule adaptor activity
Exact source: GO:0030674
